GO term: methionyl-tRNA formyltransferase activity
Species: Candidozyma auris
Database: Gene Ontology annotations
Description: Catalysis of the reaction: 10-formyltetrahydrofolate + L-methionyl-tRNA + H2O = tetrahydrofolate + N-formylmethionyl-tRNA.
Identifier: GO:0004479
Parent terms: is a hydroxymethyl-, formyl- and related transferase activity; is a catalytic activity, acting on a tRNA
Aspect: molecular function
Evidence codes: IEA electronic annotation

Genes annotated directly (1):
- CJI97_003428: enables, IEA
